Organism: Homo sapiens
Source: Human Phenotype Ontology gene annotations

Genes with this phenotype in their diseases (30):
- BANK1 (B cell scaffold protein with ankyrin repeats 1): Systemic lupus erythematosus (ORPHA:536, frequent)
- BLK (BLK proto-oncogene, Src family tyrosine kinase): Systemic lupus erythematosus (ORPHA:536, frequent)
- C4A (complement C4A (Chido/Rodgers blood group)): Systemic lupus erythematosus (ORPHA:536, frequent)
- C4B (complement C4B (Chido/Rodgers blood group)): Systemic lupus erythematosus (ORPHA:536, frequent)
- CR2 (complement C3d receptor 2): Systemic lupus erythematosus (ORPHA:536, frequent)
- CTLA4 (cytotoxic T-lymphocyte associated protein 4): Systemic lupus erythematosus (ORPHA:536, frequent)
- DNASE1 (deoxyribonuclease 1): Systemic lupus erythematosus (ORPHA:536, frequent)
- ETS1 (ETS proto-oncogene 1, transcription factor): Systemic lupus erythematosus (ORPHA:536, frequent)
- FCGR2B (Fc gamma receptor IIb): Systemic lupus erythematosus (ORPHA:536, frequent)
- FCGR3B (Fc gamma receptor IIIb): Systemic lupus erythematosus (ORPHA:536, frequent)
- HLA-DRB1 (major histocompatibility complex, class II, DR beta 1): Systemic lupus erythematosus (ORPHA:536, frequent)
- IGHG1 (immunoglobulin heavy constant gamma 1 (G1m marker)): Systemic lupus erythematosus (ORPHA:536, frequent)
- IL10 (interleukin 10): Systemic lupus erythematosus (ORPHA:536, frequent)
- IRAK1 (interleukin 1 receptor associated kinase 1): Systemic lupus erythematosus (ORPHA:536, frequent)
- IRF5 (interferon regulatory factor 5): Systemic lupus erythematosus (ORPHA:536, frequent)
- ITGAM (integrin subunit alpha M): Systemic lupus erythematosus (ORPHA:536, frequent)
- JAZF1 (JAZF zinc finger 1): Systemic lupus erythematosus (ORPHA:536, frequent)
- KIAA0319L (KIAA0319 like): Systemic lupus erythematosus (ORPHA:536, frequent)
- MECP2 (methyl-CpG binding protein 2): Systemic lupus erythematosus (ORPHA:536, frequent)
- PDCD1 (programmed cell death 1): Systemic lupus erythematosus (ORPHA:536, frequent)
- PTPN22 (protein tyrosine phosphatase non-receptor type 22): Systemic lupus erythematosus (ORPHA:536, frequent)
- PXK (PX domain containing serine/threonine kinase like): Systemic lupus erythematosus (ORPHA:536, frequent)
- SPP1 (secreted phosphoprotein 1): Systemic lupus erythematosus (ORPHA:536, frequent)
- STAT4 (signal transducer and activator of transcription 4): Systemic lupus erythematosus (ORPHA:536, frequent)
- TLR7 (toll like receptor 7): Systemic lupus erythematosus (ORPHA:536, frequent)
- TNFAIP3 (TNF alpha induced protein 3): Systemic lupus erythematosus (ORPHA:536, frequent)
- TNFSF4 (TNF superfamily member 4): Systemic lupus erythematosus (ORPHA:536, frequent)
- TNIP1 (TNFAIP3 interacting protein 1): Systemic lupus erythematosus (ORPHA:536, frequent)
- TREX1 (three prime repair exonuclease 1): Systemic lupus erythematosus (ORPHA:536, frequent)
- UBE2L3 (ubiquitin conjugating enzyme E2 L3): Systemic lupus erythematosus (ORPHA:536, frequent)

Further genes annotated to more specific terms (1):
- CLDN16 (claudin 16)

Phenotype: Pyuria
The presence of 10 or more white cells per cubic millimeter in a urine specimen, 3 or more white cells per high-power field of unspun urine, a positive result on Gram staining of an unspun urine specimen, or a urinary dipstick test that is positive for leukocyte esterase.
Identifier: HP:0012085
Synonyms: High urine neutrophil count
Parent terms: is a Abnormal urine cytology
Child terms with annotated genes: Sterile pyuria (1)
